# biotin--[biotin carboxyl-carrier protein] ligase activity

Organism: Arabidopsis thaliana
Source: Gene Ontology annotations
Aspect: molecular function
Evidence codes: EXP inferred from experiment; IBA biological aspect of ancestor; IDA direct assay; IEA electronic annotation; IMP mutant phenotype

Catalysis of the reaction: ATP + biotin + L-lysyl-[protein] = AMP + diphosphate + H+ + N(6)-biotinyl-L-lysyl-[protein].

Genes annotated directly (1):
- HCS1 (holocarboxylase synthase 1): enables, EXP PMID:18156294; IDA PMID:9874227; IEA; IBA

Shown not to apply (1):
- HCS2 (holocarboxylase synthetase 2): enables, IMP PMID:18156294

Identifier: GO:0004077
Synonyms: biotin-protein ligase activity
Parent terms: is a ligase activity, forming carbon-nitrogen bonds; is a catalytic activity, acting on a protein
